Organism: Mus musculus
Source: Alliance of Genome Resources disease annotations
Evidence codes: IEA electronic annotation

Associated genes (10):
- Myh3 (myosin, heavy polypeptide 3, skeletal muscle, embryonic): implicated via orthology, IEA based on Mhc (Dme)
- Myh15 (myosin, heavy chain 15): implicated via orthology, IEA based on Mhc (Dme)
- Myh7 (myosin, heavy polypeptide 7, cardiac muscle, beta): implicated via orthology, IEA based on MYH7 (Hsa), Mhc (Dme)
- Myh7b (myosin, heavy chain 7B, cardiac muscle, beta): implicated via orthology, IEA based on Mhc (Dme)
- Myh13 (myosin, heavy polypeptide 13, skeletal muscle): implicated via orthology, IEA based on Mhc (Dme)
- Myh8 (myosin, heavy polypeptide 8, skeletal muscle, perinatal): implicated via orthology, IEA based on Mhc (Dme)
- Myh6 (myosin, heavy polypeptide 6, cardiac muscle, alpha): implicated via orthology, IEA based on Mhc (Dme)
- Myh4 (myosin, heavy polypeptide 4, skeletal muscle): implicated via orthology, IEA based on Mhc (Dme)
- Myh1 (myosin, heavy polypeptide 1, skeletal muscle, adult): implicated via orthology, IEA based on Mhc (Dme)
- Myh2 (myosin, heavy polypeptide 2, skeletal muscle, adult): implicated via orthology, IEA based on Mhc (Dme)

Disease: autosomal dominant hyaline body myopathy
A hyaline body myopathy that has material basis in heterozygous mutation in MYH7 on 14q11.2.
Identifier: DOID:0111269
Synonyms: autosomal dominant myosin storage congenital myopathy 7A; CMYO7A; CMYP7A; congenital myopathy 7A; MSMA; myopathy with lysis of type I myofibrils
Parent terms: is a autosomal dominant disease; is a scapuloperoneal myopathy; is a hyaline body myopathy
